Gene set: PBMC-L2-AXL+ Dendritic Cell
Species: Homo sapiens
Database: Enrichr library Azimuth 2023
Set type: marker genes of a cell type
Resource: https://azimuth.hubmapconsortium.org/

Genes (9):
- CLEC4C (C-type lectin domain family 4 member C)
- LILRA4 (leukocyte immunoglobulin like receptor A4)
- IL3RA (interleukin 3 receptor subunit alpha)
- AXL (AXL receptor tyrosine kinase)
- GAS6 (growth arrest specific 6)
- SCN9A (sodium voltage-gated channel alpha subunit 9)
- LGMN (legumain)
- DNASE1L3 (deoxyribonuclease 1L3)
- SCT (secretin)
